# nephrotic syndrome type 26

Organism: Homo sapiens
Source: Alliance of Genome Resources disease annotations
Evidence codes: IAGP association of genotype and phenotype; IEA electronic annotation

A familial nephrotic syndrome characterized by onset of proteinuria in the first months or years of life that has material basis in homozygous or compound heterozygous mutation in the LAMA5 gene on chromosome 20q13.

Associated genes (1):
- LAMA5 (laminin subunit alpha 5): implicated, IAGP | implicated via orthology, IEA based on Lama5 (Mmu)

Identifier: DOID:0061193
Synonyms: NEPHROTIC SYNDROME, IIA 26; NPHS26
Parent terms: is a autosomal recessive disease; is a familial nephrotic syndrome
